Abnormal Heart Looping MP:0000269
Mus musculus, Enrichr library MGI Mammalian Phenotype Level 4 2024

Set type: genes associated with a phenotype
Resource: http://www.informatics.jax.org/

Genes (66):
- Bcor (BCL6 interacting corepressor)
- Bicc1 (BicC family RNA binding protein 1)
- Bmp4 (bone morphogenetic protein 4)
- C2cd3 (C2 calcium-dependent domain containing 3)
- Cep164 (centrosomal protein 164)
- Cyp26a1 (cytochrome P450, family 26, subfamily a, polypeptide 1)
- Disp1 (dispatched RND transporter family member 1)
- Dync2i2 (dynein 2 intermediate chain 2)
- Efnb2 (ephrin B2)
- Elp1 (elongator complex protein 1)
- Eng (endoglin)
- Flnc (filamin C, gamma)
- Foxh1 (forkhead box H1)
- Foxj1 (forkhead box J1)
- Fuz (fuzzy planar cell polarity protein)
- Gjc1 (gap junction protein, gamma 1)
- Glmn (glomulin, FKBP associated protein)
- Hacd2 (3-hydroxyacyl-CoA dehydratase 2)
- Hand1 (heart and neural crest derivatives expressed 1)
- Hand2 (heart and neural crest derivatives expressed 2)
- Hif1a (hypoxia inducible factor 1, alpha subunit)
- Hyls1 (HYLS1, centriolar and ciliogenesis associated)
- Ift140 (intraflagellar transport 140)
- Ift43 (intraflagellar transport 43)
- Ift46 (intraflagellar transport 46)
- Ift88 (intraflagellar transport 88)
- Intu (inturned planar cell polarity protein)
- Isyna1 (myo-inositol 1-phosphate synthase A1)
- Kcnh2 (potassium voltage-gated channel, subfamily H (eag-related), member 2)
- Kdm2a (lysine (K)-specific demethylase 2A)
- Kif3a (kinesin family member 3A)
- Kmt2b (lysine (K)-specific methyltransferase 2B)
- Krit1 (KRIT1, ankyrin repeat containing)
- Lbx1 (ladybird homeobox 1)
- Mecom (MDS1 and EVI1 complex locus)
- Mesp1 (mesoderm posterior 1)
- Mib1 (MIB E3 ubiquitin protein ligase 1)
- Mks1 (MKS transition zone complex subunit 1)
- Myl7 (myosin, light polypeptide 7, regulatory)
- Ndufb5 (NADH:ubiquinone oxidoreductase subunit B5)
- Nkx2-5 (NK2 homeobox 5)
- Nodal (nodal growth differentiation factor)
- Nr6a1 (nuclear receptor subfamily 6, group A, member 1)
- Ovol2 (ovo like zinc finger 2)
- Pcgf1 (polycomb group ring finger 1)
- Phc1 (polyhomeotic 1)
- Pibf1 (progesterone immunomodulatory binding factor 1)
- Pigq (phosphatidylinositol glycan anchor biosynthesis, class Q)
- Pkd2 (polycystin 2, transient receptor potential cation channel)
- Qki (quaking, KH domain containing RNA binding)
- Rdh10 (retinol dehydrogenase 10 (all-trans))
- Sass6 (SAS-6 centriolar assembly protein)
- Slc30a9 (solute carrier family 30 (zinc transporter), member 9)
- Smo (smoothened, frizzled class receptor)
- T (brachyury, T-box transcription factor T)
- Tbx20 (T-box 20)
- Tbx3 (T-box 3)
- Tedc1 (tubulin epsilon and delta complex 1)
- Tgds (TDP-glucose 4,6-dehydratase)
- Tmed2 (transmembrane p24 trafficking protein 2)
- Tmod1 (tropomodulin 1)
- Tpm1 (tropomyosin 1, alpha)
- Uqcc3 (ubiquinol-cytochrome c reductase complex assembly factor 3)
- Vangl2 (VANGL planar cell polarity 2)
- Vcan (versican)
- Zic3 (zinc finger protein of the cerebellum 3)
